Organism: Candidozyma auris
Source: Gene Ontology annotations
Aspect: molecular function
Evidence codes: IEA electronic annotation

Genes annotated directly (1):
- CJI97_000898: enables, IEA

GO term: DNA clamp loader activity
Facilitating the opening of the ring structure of the PCNA complex, or any of the related sliding clamp complexes, and their closing around the DNA duplex, driven by ATP hydrolysis.
Identifier: GO:0003689
Synonyms: DNA clamp loading ATPase activity
Parent terms: is a ATP-dependent activity, acting on DNA
